Phenotype: abnormal channel response
Species: Mus musculus
Database: Mouse Genome Informatics, Mammalian Phenotype annotations of single-gene genotypes
Description: anomalies in the electrophysiological recordings from ion channels
Identifier: MP:0003484
Synonyms: channel defects
Parent terms: is a abnormal synaptic transmission
Child terms with annotated genes: abnormal channel response threshold (2); abnormal channel response intensity (7)

Genes whose perturbation gives this phenotype (27):
- Abcc9 (ATP-binding cassette, sub-family C member 9): Abcc9<em1Nich>/Abcc9<+> PMID:30089727; Abcc9<em1Nich>/Abcc9<em1Nich> PMID:30089727; Abcc9<em2Nich>/Abcc9<em2Nich> PMID:31575858
- Arpp21 (cyclic AMP-regulated phosphoprotein, 21): Arpp21<tm1Lex>/Arpp21<tm1Lex> PMID:15499021
- Bace1 (beta-site APP cleaving enzyme 1): Bace1<tm1Psa>/Bace1<tm1Psa> PMID:15987683
- Cacna1a (calcium channel, voltage-dependent, P/Q type, alpha 1A subunit): Cacna1a<tm1Maag>/Cacna1a<tm1Maag> PMID:15003170; Cacna1a<tg-la>/Cacna1a<tg-la> PMID:11718712; Cacna1a<tm1Hzo>/Cacna1a<tm1Hzo> PMID:18687887; 4 more
- Cacna1b (calcium channel, voltage-dependent, N type, alpha 1B subunit): Cacna1b<tm1Ksw>/Cacna1b<tm1Ksw> PMID:11496122; Cacna1b<tm1Hssh>/Cacna1b<tm1Hssh> PMID:11520183
- Cacna1e (calcium channel, voltage-dependent, R type, alpha 1E subunit): Cacna1e<tm1Hssh>/Cacna1e<tm1Hssh> PMID:11854466
- Cacna1g (calcium channel, voltage-dependent, T type, alpha 1G subunit): Cacna1g<em1Ftan>/Cacna1g<em1Ftan> PMID:31229688
- Cacna1h (calcium channel, voltage-dependent, T type, alpha 1H subunit): Cacna1h<tm1Kcam>/Cacna1h<tm1Kcam> PMID:14631046
- Cacnb3 (calcium channel, voltage-dependent, beta 3 subunit): Cacnb3<tm1Hssh>/Cacnb3<tm1Hssh> PMID:9751781
- Chrna3 (cholinergic receptor, nicotinic, alpha polypeptide 3): Chrna3<tm1Bay>/Chrna3<tm1Bay> PMID:10318955
- Dpp6 (dipeptidylpeptidase 6): Dpp6<tm1.1Dahn>/Dpp6<tm1.1Dahn> PMID:21943606
- Glra1 (glycine receptor, alpha 1 subunit): Glra1<tm1Rah>/Glra1<+> PMID:12954867
- Gnao1 (guanine nucleotide binding protein, alpha O): Gnao1<tm1Lbi>/Gnao1<tm1Lbi> PMID:9501252; Gnao1<tm1Ejne>/Gnao1<tm1Ejne> PMID:9050846
- Kcna2 (potassium voltage-gated channel, shaker-related subfamily, member 2): Kcna2<tm1Tem>/Kcna2<tm1Tem> PMID:17634333
- Kcnd2 (potassium voltage-gated channel, Shal-related family, member 2): Kcnd2<tm1Jmn>/Kcnd2<tm1Jmn> PMID:16600858; Kcnd2<tm1Jmn>/Kcnd2<tm1Jmn> PMID:16293790
- Kcnip3 (Kv channel interacting protein 3, calsenilin): Kcnip3<tm1Bux>/Kcnip3<tm1Bux> PMID:14534243
- Kcnj8 (potassium inwardly-rectifying channel, subfamily J, member 8): Kcnj8<em1Nich>/Kcnj8<+> PMID:30089727
- Kcnma1 (potassium large conductance calcium-activated channel, subfamily M, alpha member 1): Kcnma1<tm1Rwa>/Kcnma1<tm1Rwa> PMID:25267913
- Kcnmb2 (potassium large conductance calcium-activated channel, subfamily M, beta member 2): Kcnmb2<tm1.2Clin>/Kcnmb2<tm1.2Clin> PMID:25267913
- Nalcn (sodium leak channel, non-selective): Nalcn<tm1.1Dren>/Nalcn<tm1.1Dren> PMID:17448995
- Ptpre (protein tyrosine phosphatase receptor type E): Ptpre<tm1Ael>/Ptpre<tm1Ael> PMID:10921884
- Scn11a (sodium channel, voltage-gated, type XI, alpha): Scn11a<tm1.1Ikth>/Scn11a<+> PMID:24036948; Scn11a<tm1Mdba>/Scn11a<tm1.1Ikth> PMID:24036948
- Scn2a (sodium channel, voltage-gated, type II, alpha): Scn2a<em1Gsp>/Scn2a<+> PMID:34156984
- Slc8a3 (solute carrier family 8 (sodium/calcium exchanger), member 3): Slc8a3<tm1Sso>/Slc8a3<tm1Sso> PMID:14722618
- Trpm1 (transient receptor potential cation channel, subfamily M, member 1): Trpm1<tvrm27>/Trpm1<tvrm27> PMID:22896717; Trpm1<tvrm27>/Trpm1<+> PMID:22896717
- Trpm7 (transient receptor potential cation channel, subfamily M, member 7): Trpm7<tm1Agry>/Trpm7<+> PMID:21045827
- Unc80 (unc-80, NALCN activator): Unc80<em1Dren>/Unc80<em1Dren> PMID:32620897; Unc80<em2Dren>/Unc80<em2Dren> PMID:32620897

Further genes annotated to more specific terms (6):
Kcna5, Kcnh6, Kcnt1, Il6st, Cacna2d1, Hcn2
